Disease: acute leukemia
Species: Drosophila melanogaster
Database: Alliance of Genome Resources disease annotations
Description: A lymphoid leukemia that occurs when a hematopoietic stem cell undergoes malignant transformation into a primitive, undifferentiated cell with abnormal longevity producing large numbers of white blood cells to be produced and enter the blood stream.
Identifier: DOID:12603
Synonyms: stem cell leukaemia; stem cell leukemia
Parent terms: is a lymphoid leukemia
Child terms with annotated genes: acute lymphoblastic leukemia (143); acute biphenotypic leukemia (1)
Evidence codes: IEA electronic annotation

Associated genes (3):
- hth (homothorax): implicated via orthology, IEA based on CUP9 (Sce)
- achi (achintya): implicated via orthology, IEA based on CUP9 (Sce)
- vis (vismay): implicated via orthology, IEA based on CUP9 (Sce)

Further genes annotated to more specific terms (141):
- Abl (Abl tyrosine kinase)
- ARY (Aldo-keto reductase on Y)
- Bhmt (Betaine-homocysteine S-methyltransferase)
- Btk (Bruton tyrosine kinase)
- C15 (C15)
- Cbl (Cbl proto-oncogene)
- CG10226 (uncharacterized protein)
- CG10283 (uncharacterized protein)
- CG10621 (uncharacterized protein)
- CG10863 (uncharacterized protein)
- CG14882 (uncharacterized protein)
- CG31294 (uncharacterized protein)
- CG34274 (uncharacterized protein)
- CG34297 (uncharacterized protein)
- CG34355 (uncharacterized protein)
- CG3556 (uncharacterized protein)
- CG6980 (uncharacterized protein)
- CG7560 (uncharacterized protein)
- CG7786 (uncharacterized protein)
- CG8891 (uncharacterized protein)
- CG9095 (uncharacterized protein)
- CG9436 (uncharacterized protein)
- Cont (Contactin)
- Cph (Chronophage)
- CTCF (CTCF)
- CycD (Cyclin D)
- Cyp18a1 (Cytochrome P450 18a1)
- Cyp303a1 (Cytochrome P450 303a1)
- Cyp305a1 (Cytochrome P450 305a1)
- Cyp6a13 (Cytochrome P450 6a13)
- Cyp6a14 (Cytochrome P450 6a14)
- Cyp6a16 (Cytochrome P450 6a16)
- Cyp6a17 (Cytochrome P450 6a17)
- Cyp6a18 (Cytochrome P450 6a18)
- Cyp6a19 (Cytochrome P450 6a19)
- Cyp6a20 (Cytochrome P450 6a20)
- Cyp6a23 (Cytochrome P450 6a23)
- Cyp6a8 (Cytochrome P450 6a8)
- Cyp6a9 (Cytochrome P450 6a9)
- Cyp6d2 (Cytochrome P450 6d2)
- Cyp6d4 (Cytochrome P450 6d4)
- Cyp6g1 (Cytochrome P450 6g1)
- Cyp6g2 (Cytochrome P450 6g2)
- Cyp6v1 (Cytochrome P450 6v1)
- Cyp6w1 (Cytochrome P450 6w1)
- Cyp9b1 (Cytochrome P450 9b1)
- Cyp9b2 (Cytochrome P450 9b2)
- Cyp9c1 (Cytochrome P450 9c1)
- Cyp9f2 (Cytochrome P450 9f2)
- Cyp9f3 (Cytochrome P450 9f3)
- Cyp9h1 (Cytochrome P450 9h1)
- Dhfr (Dihydrofolate reductase)
- E(z) (Enhancer of zeste)
- Ercc1 (Ercc1)
- FoxP (Forkhead box P)
- fs(1)h (female sterile (1) homeotic)
- Galphas (G protein alpha subunit s)
- Gbeta13F (G protein beta subunit 13F)
- gpp (grappa)
- Gpxl (Glutathione peroxidase-like)
- GstT1 (Glutathione S transferase T1)
- GstT2 (Glutathione S transferase T2)
- GstT3 (Glutathione S transferase T3)
- GstT4 (Glutathione S transferase T4)
- HDAC1 (Histone deacetylase 1)
- HDAC4 (Histone deacetylase 4)
- Hex-A (Hexokinase A)
- Hex-C (Hexokinase C)
- Hex-t2 (Hexokinase testis 2)
- His1:CG31617 (histone H1)
- His1:CG33801 (histone H1)
- His1:CG33804 (histone H1)
- His1:CG33807 (histone H1)
- His1:CG33810 (histone H1)
- His1:CG33813 (histone H1)
- His1:CG33816 (histone H1)
- His1:CG33819 (histone H1)
- His1:CG33822 (histone H1)
- His1:CG33825 (histone H1)
- His1:CG33828 (histone H1)
- His1:CG33831 (histone H1)
- His1:CG33834 (histone H1)
- His1:CG33837 (histone H1)
- His1:CG33840 (histone H1)
- His1:CG33843 (histone H1)
- His1:CG33846 (histone H1)
- His1:CG33849 (histone H1)
- His1:CG33852 (histone H1)
- His1:CG33855 (histone H1)
- His1:CG33858 (histone H1)
- His1:CG33861 (histone H1)
- His1:CG33864 (histone H1)
- HLH3B (Helix loop helix protein 3B)
- hop (hopscotch)
- Jheh1 (Juvenile hormone epoxide hydrolase 1)
- Jheh2 (Juvenile hormone epoxide hydrolase 2)
- Jheh3 (Juvenile hormone epoxide hydrolase 3)
- Kdm2 (Lysine demethylase 2)
- Kdm3 (Lysine demethylase 3)
- knk (knickkopf)
- kon (kon-tiki)
- Mdr49 (Multi drug resistance 49)
- Mdr50 (Multi drug resistance 50)
- Mdr65 (Multi drug resistance 65)
- MRP (Multidrug-Resistance like Protein 1)
- Myb (Myb oncogene-like)
- Myc (Myc)
- N (Notch)
- nbs (nbs)
- nej (nejire)
- Nop60B (Nucleolar protein at 60B)
- Nos (Nitric oxide synthase)
- Nup214 (Nucleoporin 214kD)
- Nup98-96 (Nucleoporin 98-96kD)
- p53 (p53)
- Pgi (Phosphoglucose isomerase)
- phtm (phantom)
- Pten (Phosphatase and tensin homolog)
- Pvr (PDGF- and VEGF-receptor related)
- Ras85D (Ras oncogene at 85D)
- RhoGAP1A (Rho GTPase activating protein at 1A)
- RpL10 (Ribosomal protein L10)
- RpL11 (Ribosomal protein L11)
- RpL5 (Ribosomal protein L5)
- sens-2 (senseless-2)
- SmE (Small ribonucleoprotein particle protein SmE)
- spo (spook)
- spok (spookier)
- Stat92E (Signal-transducer and activator of transcription protein at 92E)
- su(r) (suppressor of rudimentary)
- sv (shaven)
- tbrd-1 (testis-specifically expressed bromodomain containing protein-1)
- Tes (Testin)
- Tg (Transglutaminase)
- TM9SF2 (Transmembrane 9 superfamily protein member 2)
- trx (trithorax)
- Ts (Thymidylate synthase)
- Utx (Utx histone demethylase)
- Xpd (Xeroderma pigmentosum D)
- XRCC1 (XRCC1)
- zfh1 (Zn finger homeodomain 1)
